Organism: Homo sapiens
Source: DrugCentral

Targets (12):
- ADORA1 (adenosine A1 receptor): antagonist; mechanism of action; pKi 9.22; gpcr
- ADORA2A (adenosine A2a receptor): antagonist; mechanism of action; pKi 9.22; gpcr
- ADORA2B (adenosine A2b receptor): antagonist; mechanism of action; pKi 5.57; gpcr
- ADORA3 (adenosine A3 receptor): antagonist; pKi 7.85; gpcr
- ALPL (alkaline phosphatase, biomineralization associated): pKi 4.09; enzyme
- PDE3A (phosphodiesterase 3A): inhibitor; mechanism of action; enzyme
- PDE3B (phosphodiesterase 3B): inhibitor; mechanism of action; enzyme
- PDE4A (phosphodiesterase 4A): inhibitor; mechanism of action; pKi 4.25; enzyme
- PDE4B (phosphodiesterase 4B): inhibitor; mechanism of action; pKi 4.25; enzyme
- PDE4C (phosphodiesterase 4C): inhibitor; mechanism of action; pKi 4.25; enzyme
- PDE4D (phosphodiesterase 4D): inhibitor; mechanism of action; pKi 4.25; enzyme
- PIK3CD (phosphatidylinositol-4,5-bisphosphate 3-kinase catalytic subunit delta): pIC50 4.12; kinase

Compound: choline theophyllinate
